# immunologic hypersensitivity

Organism: Homo sapiens
Source: Harmonizome dataset HPO Gene-Disease Associations
Set type: phenotype
Association: gene-phenotype associations by mapping disease genes to disease phenotypes
Measurement: association by data aggregation

Genes (65):
- MKKS (MKKS centrosomal shuttling protein)
- BBS4 (Bardet-Biedl syndrome 4)
- NOD2 (nucleotide binding oligomerization domain containing 2)
- ALMS1 (ALMS1 centrosome and basal body associated protein)
- BBS7 (Bardet-Biedl syndrome 7)
- ARL6 (ARF like GTPase 6)
- CFTR (CF transmembrane conductance regulator)
- LRBA (LPS responsive beige-like anchor protein)
- C4A (complement C4A (Chido/Rodgers blood group))
- ARVCF (ARVCF delta catenin family member)
- CDSN (corneodesmosin)
- PLCG2 (phospholipase C gamma 2)
- SCN4A (sodium voltage-gated channel alpha subunit 4)
- SPINK5 (serine peptidase inhibitor Kazal type 5)
- CEP290 (centrosomal protein 290)
- SRCAP (Snf2 related CREBBP activator protein)
- TLR4 (toll like receptor 4)
- ERCC3 (ERCC excision repair 3, TFIIH core complex helicase subunit)
- FLG (filaggrin)
- TRIM32 (tripartite motif containing 32)
- BBS2 (Bardet-Biedl syndrome 2)
- DOCK8 (dedicator of cytokinesis 8)
- ADA (adenosine deaminase)
- DNASE1L3 (deoxyribonuclease 1L3)
- NFKB2 (nuclear factor kappa B subunit 2)
- LIG4 (DNA ligase 4)
- BBS12 (Bardet-Biedl syndrome 12)
- PEPD (peptidase D)
- STAT3 (signal transducer and activator of transcription 3)
- BBS9 (Bardet-Biedl syndrome 9)
- HIRA (histone cell cycle regulator)
- IL10 (interleukin 10)
- SHH (sonic hedgehog signaling molecule)
- HLA-B (major histocompatibility complex, class I, B)
- IFT27 (intraflagellar transport 27)
- LIFR (LIF receptor subunit alpha)
- MKS1 (MKS transition zone complex subunit 1)
- BBS1 (Bardet-Biedl syndrome 1)
- IL23R (interleukin 23 receptor)
- GP1BB (glycoprotein Ib platelet subunit beta)
- IDS (iduronate 2-sulfatase)
- BBS10 (Bardet-Biedl syndrome 10)
- BBS5 (Bardet-Biedl syndrome 5)
- COMT (catechol-O-methyltransferase)
- MEFV (MEFV innate immunity regulator, pyrin)
- NSUN2 (NOP2/Sun RNA methyltransferase 2)
- RBM8A (RNA binding motif protein 8A)
- IL12RB2 (interleukin 12 receptor subunit beta 2)
- STAT4 (signal transducer and activator of transcription 4)
- CDH3 (cadherin 3)
- GTF2H5 (general transcription factor IIH subunit 5)
- UFD1 (ubiquitin recognition factor in ER associated degradation 1)
- TTC8 (tetratricopeptide repeat domain 8)
- CCL11 (C-C motif chemokine ligand 11)
- ERCC2 (ERCC excision repair 2, TFIIH core complex helicase subunit)
- CASP8 (caspase 8)
- TBX1 (T-box transcription factor 1)
- TSPYL1 (TSPY like 1)
- COX4I2 (cytochrome c oxidase subunit 4I2)
- TBX21 (T-box transcription factor 21)
- NKX2-1 (NK2 homeobox 1)
- ELOVL4 (ELOVL fatty acid elongase 4)
- WDPCP (WD repeat containing planar cell polarity effector)
- PGM3 (phosphoglucomutase 3)
- LZTFL1 (leucine zipper transcription factor like 1)

Link: http://compbio.charite.de/hpoweb/showterm?id=HP:0100326
